# Left mean signal-to-noise ratio 4233 raw

Organism: Homo sapiens
Source: Enrichr library UK Biobank GWAS v1
Set type: genes mapped to variants associated with a trait
Resource: https://www.ukbiobank.ac.uk/tag/gwas/

Genes (51):
ALK, BEND4, BLVRA, CADPS, CCDC170, CDHR4, CERT1, CLTCL1, CREB5, DAOA, DLG1, DLG2, ECT2L, ELL2, EXOC6, FAM169BP, FRMPD3, GPC3, GYPC, HACE1, ITGAE, ITGBL1, KCNJ2, KDM8, LBX1,
LINGO2, LPAR1, LPIN2, LRFN5, LRMDA, LRRC4C, MAD2L1, MAP10, MAP4K4, NEFM, PLA2G4A, POT1, RPTOR, SATB1, SHISAL2B, SNX10, SRPK1, SVEP1, SVIL, SYNDIG1, TMTC2, TRIO, VWA5B1, WIPI2, ZBED8,
ZFAND3
